# SLC34A2

Organism: Homo sapiens
Source: Enrichr library BioPlex 2017
Set type: proteins that physically interact with the named protein or belong to its complex
Resource: http://bioplex.hms.harvard.edu/

Genes (13):
LNPK, ATP6V0A2, PCDH10, ATP11C, ZDHHC18, KRIT1, LMTK2, LINGO2, SYNGR2, ENDOD1, SLC30A7, ATP6V0A1, CACNA2D1
